Organism: Schizosaccharomyces pombe
Source: Gene Ontology annotations
Aspect: molecular function
Evidence codes: ISM sequence model

Genes annotated directly: enables, ISM (4):
- hop1 (synaptonemal complex-associated protein hop1)
- rnf13 (RING finger protein)
- SPOM_SPBC25B2.03 (zf-C3HC4 type zinc finger)
- sst4 (ESCRT 0 complex subunit sst4)

Further genes annotated to more specific terms (75):
- dsc1
- meu34
- apc11
- rkr1
- sea4
- prp19
- cwf24 (zf-C3HC4 domain-containing and GCN5-like protein cwf24)
- pli1
- mpe1
- cps3 (zinc finger protein Cps3)
- SPOM_SPAC16A10.03C (Pep5/Vps11-like zinc finger domain-containing protein)
- rnf10
- rhp18
- slx8
- pub1
- ubr11
- gid2
- atg16 (protein Atg16)
- rrp1 (ATP-dependent DNA helicase)
- hul5
- hel2
- nse1
- doa10
- ufd2
- rnf170
- pqr1
- ubr1
- sea3 (SEA complex subunit Sea3)
- itt1
- pmh1
- pas4 (peroxin pas4)
- vps11 (HOPs complex subunit Pep5/Vps11)
- pex12
- rad8
- SPOM_SPAC16E8.13
- bop1
- mlo2
- hrd1
- atg3 (autophagy-associated protein Atg3)
- asr1
- dbl5
- san1 (RING finger protein)
- rhp16 (ATP-dependent helicase)
- ptr1
- pub2
- pub3
- atg5 (autophagy-associated protein Atg5)
- SPOM_SPBC14F5.10C
- SPOM_SPAC12B10.01C
- SPOM_SPAC2F3.16
- SPOM_SPBP4H10.07
- gid9
- mot2 (CCR4-Not complex subunit Mot2)
- atg12
- brl2
- rrp2
- dbl4
- SPOM_SPBC15C4.06C
- SPOM_SPCC4G3.12C
- pep3
- irc20 (ATP-dependent DNA helicase)
- ipa1 (mRNA processing protein)
- cyp8 (cyclophilin family peptidyl-prolyl cis-trans isomerase Cyp8)
- nse2
- apc10 (anaphase-promoting complex substrate recognition subunit Apc10)
- SPOM_SPCC1739.01 (zf-CCCH type zinc finger protein)
- mug30
- rbx1
- ubc13 (ubiquitin-conjugating enzyme Ubc13)
- pib1
- dma1
- SPOM_SPBC32F12.07C
- brl1
- dsc2
- rfp1

GO term: ubiquitin-like protein ligase activity
Catalysis of the transfer of a ubiquitin-like protein (ULP) to a substrate protein via the reaction X-ULP + S = X + S-ULP, where X is either an E2 or E3 enzyme, the X-ULP linkage is a thioester bond, and the S-ULP linkage is an isopeptide bond between the C-terminal glycine of ULP and the epsilon-amino group of lysine residues in the substrate.
Identifier: GO:0061659
Synonyms: small conjugating protein ligase activity
Parent terms: is a ubiquitin-like protein transferase activity
Child terms with annotated genes: Atg8-family ligase activity (4); ubiquitin protein ligase activity (70); SUMO ligase activity (2)
